# combined oxidative phosphorylation deficiency 9

Organism: Xenopus tropicalis
Source: Alliance of Genome Resources disease annotations
Evidence codes: IEA electronic annotation

A combined oxidative phosphorylation deficiency that has material basis in homozygous or compound heterozygous mutation in the MRPL3 gene on chromosome 3q22.1.

Associated genes (1):
- mrpl3 (mitochondrial ribosomal protein L3): implicated via orthology, IEA based on MRPL3 (Hsa)

Identifier: DOID:0111472
Synonyms: COMBINED OXIDATIVE PHOSPHORYLATION DEFECT TYPE 9; COXPD9; MRPL3-RELATED CONDITION
Parent terms: is a autosomal recessive disease; is a combined oxidative phosphorylation deficiency
